microRNA set: MBD4
Species: Homo sapiens
Database: miEAA, miRTarBase mature

microRNAs (59):
hsa-miR-1207-5p, hsa-miR-1226-3p, hsa-miR-1252-5p, hsa-miR-1271-5p, hsa-miR-1273h-3p, hsa-miR-146a-5p, hsa-miR-146b-5p, hsa-miR-15a-5p, hsa-miR-15b-5p, hsa-miR-16-5p, hsa-miR-182-5p, hsa-miR-183-5p, hsa-miR-1909-3p, hsa-miR-195-5p, hsa-miR-196a-5p, hsa-miR-196b-5p, hsa-miR-19a-3p, hsa-miR-19b-3p, hsa-miR-298, hsa-miR-3148, hsa-miR-3166, hsa-miR-3175, hsa-miR-3190-3p, hsa-miR-3927-3p, hsa-miR-424-5p,
hsa-miR-4289, hsa-miR-4434, hsa-miR-4516, hsa-miR-4530, hsa-miR-4650-3p, hsa-miR-4662a-3p, hsa-miR-4752, hsa-miR-4763-3p, hsa-miR-4771, hsa-miR-4779, hsa-miR-486-3p, hsa-miR-486-5p, hsa-miR-497-5p, hsa-miR-499b-5p, hsa-miR-500a-5p, hsa-miR-5703, hsa-miR-617, hsa-miR-634, hsa-miR-6505-3p, hsa-miR-651-3p, hsa-miR-6721-5p, hsa-miR-6722-3p, hsa-miR-6770-5p, hsa-miR-6825-5p, hsa-miR-6831-5p,
hsa-miR-6833-5p, hsa-miR-6838-5p, hsa-miR-6878-5p, hsa-miR-6888-5p, hsa-miR-7106-5p, hsa-miR-7153-5p, hsa-miR-765, hsa-miR-922, hsa-miR-96-5p
